Gene set: hsa-miR-15a-5p
Species: Homo sapiens
Database: Harmonizome dataset MiRTarBase microRNA Targets
Link: http://mirtarbase.mbc.nctu.edu.tw/php/detail.php?mirtid=MIRT000280
Set type: microRNA
Association: target gene-microRNA associations from low-throughput or high-throughput microRNA targeting studies
Measurement: association by data aggregation

Genes (119):
- ACTR1A (actin related protein 1A)
- ACVR1B (activin A receptor type 1B)
- AKT3 (AKT serine/threonine kinase 3)
- ANAPC16 (anaphase promoting complex subunit 16)
- APP (amyloid beta precursor protein)
- ASNSD1 (asparagine synthetase domain containing 1)
- ASXL2 (ASXL transcriptional regulator 2)
- ATF2 (activating transcription factor 2)
- ATP6AP1 (ATPase H+ transporting accessory protein 1)
- BACE1 (beta-secretase 1)
- BCL2 (BCL2 apoptosis regulator)
- BMI1 (BMI1 proto-oncogene, polycomb ring finger)
- BRCA1 (BRCA1 DNA repair associated)
- BRWD1 (bromodomain and WD repeat domain containing 1)
- BTRC (beta-transducin repeat containing E3 ubiquitin protein ligase)
- CABIN1 (calcineurin binding protein 1)
- CADM1 (cell adhesion molecule 1)
- CALD1 (caldesmon 1)
- CARD8 (caspase recruitment domain family member 8)
- CCND1 (cyclin D1)
- CCND2 (cyclin D2)
- CCNE1 (cyclin E1)
- CCNYL1 (cyclin Y like 1)
- CCT6B (chaperonin containing TCP1 subunit 6B)
- CDC14B (cell division cycle 14B)
- CDC25A (cell division cycle 25A)
- CEP63 (centrosomal protein 63)
- CHD4 (chromodomain helicase DNA binding protein 4)
- CHUK (component of inhibitor of nuclear factor kappa B kinase complex)
- CLCC1 (chloride channel CLIC like 1)
- CNN3 (calponin 3)
- CPAP (centrosome assembly and centriole elongation protein)
- CREBL2 (cAMP responsive element binding protein like 2)
- DEMA1 (DPM1 ER membrane anchor 1)
- DIPK1A (divergent protein kinase domain 1A)
- DLK1 (delta like non-canonical Notch ligand 1)
- DMTF1 (cyclin D binding myb like transcription factor 1)
- DSTYK (dual serine/threonine and tyrosine protein kinase)
- ECHDC1 (ethylmalonyl-CoA decarboxylase 1)
- FASN (fatty acid synthase)
- FBXO3 (F-box protein 3)
- FOXO1 (forkhead box O1)
- GCLM (glutamate-cysteine ligase modifier subunit)
- GDI2 (GDP dissociation inhibitor 2)
- GOLGA5 (golgin A5)
- GOLPH3L (golgi phosphoprotein 3 like)
- GTF2H1 (general transcription factor IIH subunit 1)
- H2BC12 (H2B clustered histone 12)
- H3-3B (H3.3 histone B)
- HACE1 (HECT domain and ankyrin repeat containing E3 ubiquitin protein ligase 1)
- HDHD2 (haloacid dehalogenase like hydrolase domain containing 2)
- HERC6 (HECT and RLD domain containing E3 ubiquitin protein ligase family member 6)
- HSDL2 (hydroxysteroid dehydrogenase like 2)
- HSP90B1 (heat shock protein 90 beta family member 1)
- HSPA1A (heat shock protein family A (Hsp70) member 1A)
- IFNG (interferon gamma)
- IKBKG (inhibitor of nuclear factor kappa B kinase regulatory subunit gamma)
- JUN (Jun proto-oncogene, AP-1 transcription factor subunit)
- KIF1A (kinesin family member 1A)
- LYSET (lysosomal enzyme trafficking factor)
- MAPK6 (mitogen-activated protein kinase 6)
- MCL1 (MCL1 apoptosis regulator, BCL2 family member)
- MSH2 (mutS homolog 2)
- MTNAP1 (mitochondrial nucleoid associated protein 1)
- MYB (MYB proto-oncogene, transcription factor)
- MYBL1 (MYB proto-oncogene like 1)
- NAB1 (NGFI-A binding protein 1)
- NFKB1 (nuclear factor kappa B subunit 1)
- NOP2 (NOP2 nucleolar protein)
- NT5DC1 (5'-nucleotidase domain containing 1)
- ODC1 (ornithine decarboxylase 1)
- OMA1 (OMA1 zinc metallopeptidase)
- OSGEPL1 (O-sialoglycoprotein endopeptidase like 1)
- PABIR3 (PABIR family member 3)
- PCF11 (PCF11 cleavage and polyadenylation factor subunit)
- PDCD4 (programmed cell death 4)
- PDCD6IP (programmed cell death 6 interacting protein)
- PDHX (pyruvate dehydrogenase complex component X)
- PHKB (phosphorylase kinase regulatory subunit beta)
- PLA2G2D (phospholipase A2 group IID)
- PMS1 (PMS1 homolog 1, mismatch repair system component)
- PNN (pinin, desmosome associated protein)
- PRDX3 (peroxiredoxin 3)
- PREB (prolactin regulatory element binding)
- PRIM1 (DNA primase subunit 1)
- PSMC4 (proteasome 26S subunit, ATPase 4)
- PTAR1 (protein prenyltransferase alpha subunit repeat containing 1)
- PURA (purine rich element binding protein A)
- RAB21 (RAB21, member RAS oncogene family)
- RAB9B (RAB9B, member RAS oncogene family)
- RAD51C (RAD51 paralog C)
- RECK (reversion inducing cysteine rich protein with kazal motifs)
- RGPD5 (RANBP2 like and GRIP domain containing 5)
- RHOT1 (ras homolog family member T1)
- RIDA (reactive intermediate imine deaminase A)
- RNASEL (ribonuclease L)
- RPP30 (ribonuclease P/MRP subunit p30)
- SEC63 (SEC63 protein translocation regulator)
- SKAP2 (src kinase associated phosphoprotein 2)
- SLC35A1 (solute carrier family 35 member A1)
- SLC35B3 (solute carrier family 35 member B3)
- SNX6 (sorting nexin 6)
- TIA1 (TIA1 cytotoxic granule associated RNA binding protein)
- TMEM184B (transmembrane protein 184B)
- TMEM214 (transmembrane protein 214)
- TP53 (tumor protein p53)
- TPI1 (triosephosphate isomerase 1)
- TRIM28 (tripartite motif containing 28)
- TSPYL2 (TSPY like 2)
- TTC1 (tetratricopeptide repeat domain 1)
- UCP2 (uncoupling protein 2)
- UGDH (UDP-glucose 6-dehydrogenase)
- UGP2 (UDP-glucose pyrophosphorylase 2)
- VEGFA (vascular endothelial growth factor A)
- VPS45 (vacuolar protein sorting 45 homolog)
- WIPF1 (WAS/WASL interacting protein family member 1)
- WNT3A (Wnt family member 3A)
- WT1 (WT1 transcription factor)
- ZNF559 (zinc finger protein 559)
